GO term: acidic amino acid transport
Species: Danio rerio
Database: Gene Ontology annotations
Description: The directed movement of acidic amino acids, amino acids with a pH below 7, into, out of or within a cell, or between cells, by means of some agent such as a transporter or pore.
Identifier: GO:0015800
Parent terms: is a amino acid transport
Child terms with annotated genes: aspartate transmembrane transport (7); L-glutamate import (12); gamma-aminobutyric acid import (1)
Aspect: biological process
Evidence codes: IEA electronic annotation

Genes annotated directly (1):
- slc38a2 (solute carrier family 38 member 2): involved in, IEA

Further genes annotated to more specific terms (17):
- slc25a22b (solute carrier family 25 member 22b)
- lrrc8da (leucine rich repeat containing 8 VRAC subunit Da)
- si:dkey-126h10.1 (si:dkey-126h10.1)
- si:zfos-323e3.4 (si:zfos-323e3.4)
- slc1a9 (solute carrier family 1 member 9)
- lrrc8c (leucine rich repeat containing 8 VRAC subunit C)
- slc17a7b (solute carrier family 17 member 7b)
- slc17a6b (solute carrier family 17 member 6b)
- slc1a2b (solute carrier family 1 member 2b)
- slc25a22a (solute carrier family 25 member 22a)
- slc1a6 (solute carrier family 1 member 6)
- lrrc8ab (leucine rich repeat containing 8 VRAC subunit Ab)
- slc17a8 (solute carrier family 17 member 8)
- slc17a6a (solute carrier family 17 member 6a)
- slc1a8b (solute carrier family 1 member 8b)
- slc7a11 (solute carrier family 7 member 11)
- ttyh3b (tweety family member 3b)
